Organism: Homo sapiens
Source: Harmonizome dataset ENCODE Transcription Factor Binding Site Profiles
Set type: transcription factor binding site profile
Association: gene-transcription factor binding site profile associations by binding of transcription factor near transcription start site of gene in cell line
Measurement: transcription factor DNA-binding by ChIP-seq

Genes (747):
ABCA12, ABCB6, ABCC8, ABHD2, ABLIM2, ABTB3, ACAN, ACD, ACP3, ACSL6, ACTL6B, ACVR1, ADCYAP1, ADGRF4, ADGRF5, ADIRF, ADO, AEN, AGO1, AGPAT5, ALK, AMD1, AMER3, AMIGO2, ANK1,
ANKHD1, ANKHD1-EIF4EBP3, ANKRA2, ANKRD13B, ANKRD22, ANKRD29, ANKRD34C, ANKRD37, ANXA5, AP3B2, APBB1, APLN, APOBEC3H, ARID5A, ASPHD1, ATOSA, ATP2B4, ATP6V0A1, ATP6V1B2, ATP6V1D, AXL, B9D1, BARHL1, BBC3, BBOX1,
BDKRB2, BDNF, BEX1, BEX2, BICDL1, BLCAP, BLNK, BPIFA4P, BRINP1, BRMS1L, BSN, BSN-DT, BSX, BTG2, C14orf93, C19orf73, C1QTNF6, C2CD3, C2CD4A, C3orf80, CA10, CABP1, CACNA1B, CACNG2, CACNG3,
CACNG4, CADPS, CALB1, CALCOCO2, CAMK2G, CAMK2N2, CAMKV, CARMIL3, CARTPT, CASD1, CASKIN2, CASTOR3P, CBLB, CBLN1, CCDC146, CCNG1, CDC42BPG, CDC42EP2, CDC42SE1, CDC5L, CDK19, CDK5R1, CDKN1A, CDKN2B, CEACAM18,
CEACAM5, CELF3, CELF4, CELF6, CELSR3, CEMIP, CENPB, CEP15, CEP350, CFAP299, CHAT, CHCHD4, CHGA, CHGB, CHKA, CHPF, CHRNA2, CHRNB2, CITED2, CLEC10A, CLVS1, CMAS, CMBL, CMYA5, CNGA3,
CNRIP1, CNTN1, CNTN2, CNTNAP2, CNTNAP5, COBLL1, COL5A3, COQ2, COQ6, CPEB2, CPLX1, CPLX2, CPLX3, CPNE4, CPNE9, CPZ, CREG2, CRH, CRIP2, CRMP1, CROT, CRPPA, CRTC1, CRYBA2, CST6,
CTNNA2, CTXN2, CUEDC1, CYB5A, CYB5R4, CYP2B6, DAPK3, DBX1, DCP1B, DDIT3, DDX1, DDX25, DDX39B, DDX59, DENND1A, DGUOK, DHRS13, DHRS3, DIABLO, DIRAS1, DISP2, DISP3, DKK3, DNER, DNMT3A,
DPH2, DPP10, DPYSL4, DRD2, DRD3, DST, DTWD1, DUSP2, DUT, DYNLL2, E2F7, ECSIT, EDA2R, EIF2B2, EIF2S1, EIF4E2, ELAVL2, ELAVL3, ELOVL2, ELP2, EML2, ENOX1, EPB42, EPC2, EPHA10,
ERVK13-1, EXOSC3, FAM117B, FAM161B, FAM227B, FAM234B, FAM24A, FAM78B, FBLL1, FBLN2, FBXL15, FBXL16, FBXO27, FCAR, FCRLB, FDXR, FERD3L, FERMT1, FGD2, FGF12, FGF18, FGFR2, FIGN, FLOT2, FMO4,
FMO9P, FOXK1, FSAF1, FSD2, FSTL4, FSTL5, GABARAPL2, GABBR2, GABPB1, GABPB1-IT1, GABRA1, GABRB3, GABRD, GABRG2, GAD2, GADD45A, GAPVD1, GASK1B, GBE1, GDAP1, GDAP1L1, GEMIN8P4, GFI1B, GHSR, GJA10,
GJD2, GLRA1, GLRA2, GLRA3, GNA13, GNAO1, GNAO1-AS1, GNG4, GNPAT, GOLGA7B, GOT1, GPR158, GPR35, GPR6, GPR78, GPR87, GPRC5A, GPRIN1, GPS2, GPX2, GREB1, GRIA2, GRID1, GRIN1, GRIN3A,
GRM1, GRM2, GRM4, GSX1, GUCY1A2, H1-4, H2AC7, H2BC10, H2BC5, H2BC7, H3C4, H3C8, HABP2, HAUS7, HBA2, HCN1, HCN2, HCN3, HDAC3, HDAC6, HEBP2, HES1, HES3, HHATL, HMGN2,
HNF1A, HNRNPA3, HNRNPH3, HPCA, HPCAL4, HRAS, HRCT1, HRH3, HS3ST2, HTR1A, HTR5A, ICAM4, IKBKG, IL10RB, IL17F, IL9, INA, INHBB, INKA1, INSM2, IPO13, JAK1, KCNB1, KCNC1, KCNC2,
KCNH4, KCNH6, KCNH8, KCNK12, KCNK3, KCNMA1, KCNS2, KCNV1, KDM6B, KIAA0319L, KLHDC7A, KLHL35, KLHL5, KLHL7, KMT2A, KRABD1, KRT10, KRT33A, KRT5, KRT86, L1CAM, LAMA5, LAMB3, LAMP5, LETMD1,
LGALS8-AS1, LHFPL4, LHFPL5, LHX1, LHX3, LINC00111, LINC00112, LINC00273, LINC00479, LINC00485, LIPA, LOC100129046, LOC200726, LOC285768, LOC729911, LOC730101, LRCH1, LRIT2, LRP11, LRRC24, MAB21L4, MAD2L1, MADD, MALAT1, MANEAL,
MAPK11, MAPK6, MAPK7, MAPK8IP1, MAPK8IP2, MARCHF11, MARCHF4, MARF1, MATCAP1, MBD6, MCEE, MCL1, MCU, MDM2, MEX3B, MGAT5B, MICU1, MID1, MIR1204, MIR1224, MIR124-2, MIR124-3, MIR1253, MIR1257, MIR1266,
MIR132, MIR133B, MIR184, MIR2117, MIR212, MIR3648-1, MIR3687-1, MIR4523, MIR4669, MIR484, MIR542, MIR663B, MIR7-3, MIR7-3HG, MLLT11, MMP24, MOSMO, MPHOSPH10, MRS2, MT1DP, MTA2, MTCL3, MTMR1, MYL10, MYLIP,
MYO1A, MYRIP, NALF2, NAT8B, NAT9, NCDN, NDE1, NDUFA5, NEAT1, NEFH, NEFM, NEUROD4, NFE2L2, NFX1, NHLH2, NIM1K, NLRP6, NMBR, NME1, NME1-NME2, NMNAT2, NMS, NOP14-AS1, NPAS4, NPDC1,
NPPA, NPPB, NR6A1, NRIP1, NRSN1, NRXN1, NSG2, NTF4, NTPCR, NTSR2, NXPH1, NYAP2, OAZ1, OGDHL, OLFM3, ONECUT2, OPRM1, OPTC, OR1E1, OR1E2, OR2Z1, OR4X2, ORAI3, OSTM1, OTOP3,
OTUB1, P2RX5, P2RX5-TAX1BP3, PANK1, PAQR4, PARD6A, PAXBP1-AS1, PBLD, PBX3, PCDH8, PCDHA13, PCLO, PCSK1, PCSK2, PDCD1LG2, PDE2A, PDE6D, PDZD2, PENK, PERP, PEX39, PEX5L, PHACTR4, PHF14, PHF21B,
PHLDA3, PHYHIPL, PIDD1, PIGH, PIK3R3, PLA2G4C, PLBD2, PLD1, PLEKHH3, PLSCR5, PLXNB2, PMAIP1, PODXL2, POLR2L, POU3F1, POU4F2, POU4F3, PPARGC1A, PPFIA3, PPM1E, PPM1L, PPME1, PRG3, PRLHR, PRMT8,
PROCR, PRSS45P, PRUNE2, PSD, PSMB7, PTP4A1, PTPRN, PTPRN2, PTPRO, PTPRQ, PTPRR, PTPRT, PTTG1, PUS3, PVT1, PYY2, QSER1, QSOX2, RAB11FIP4, RAB28, RAB37, RAB39A, RAB3C, RAB41, RABGAP1,
RAMP2, RAP2B, RAPGEF5, RAPGEFL1, RBM45, RELL2, RESP18, REST, REV3L, RGL4, RGS17, RIC1, RIC3, RIMKLA, RIMS1, RIMS2, RNASEH1, RNF13, RNF19B, RNF213, RNF223, ROBO3, RP1L1, RPH3A, RPL13,
RPS27L, RPS6KA6, RTN2, RUNDC3A, RXFP3, S100A11, SACK1B, SAMTOR, SAP30, SARM1, SCAMP5, SCAP, SCG2, SCG3, SCGN, SCHIP1, SCN1A, SCN2A, SCN3B, SCRT1, SCRT2, SEC11C, SEC14L5, SEPHS1, SERPINA10,
SERPINA3, SERPINB5, SERPINC1, SEZ6, SEZ6L, SEZ6L2, SF1, SIX6, SKOR1, SLC17A6, SLC1A4, SLC25A13, SLC25A45, SLC2A4RG, SLC35D1, SLC35F1, SLC35F4, SLC35G2, SLC36A4, SLC38A12, SLC38A6, SLC39A3, SLC39A6, SLC46A1, SLC68A1,
SLC6A5, SLC6A6, SLC7A14, SLC8A2, SLITRK1, SMPD3, SNAP25, SNORD68, SNORD88A, SNORD88B, SNRNP27, SNTG1, SNX1, SPAG9, SPATA18, SPINT3, SPIRE2, SPTSSB, SRA1, SRRM3, SRRM4, SST, ST6GALNAC2, ST8SIA3, STMN2,
STMN3, STXBP5L, SUV39H2, SVOP, SYN1, SYNDIG1L, SYNE2, SYNJ1, SYP, SYT14, SYT4, SYT5, SYTL1, TAAR5, TAOK1, TAOK3, TBC1D30, TFRC, TIGD1, TIGD2, TIGD3, TKT, TMED2, TMEM121B, TMEM131L,
TMEM145, TMEM151B, TMEM179, TMEM181, TMEM196, TMEM198, TMEM229A, TMEM268, TMEM40, TMEM43, TMTC1, TNIP3, TNR, TP53I3, TP53TG1, TPH2, TRAF3IP2-AS1, TRAF4, TRIB1, TRIM32, TRIM4, TRIM67, TRIM8, TRIM9, TRIQK,
TRMT5, TRMT61A, TRPC7, TSEN54, TSKU, TSPAN4, TSPEAR, TTC39B, TTLL11, TUT1, TYSND1, UBE2D1, UCN, UNC13A, UNC45A, UNC80, UNKL, UQCC1, UTP15, VGF, VIP, VSIG10L, VSTM2A, VSTM2L, VSX1,
VTRNA1-1, VTRNA1-2, VTRNA1-3, VWC2L, WDR17, XKR4, XKR7, XPR1, YIF1A, ZDHHC22, ZFP64, ZHX1, ZNF326, ZNF579, ZNF655, ZNF688, ZNF750, ZNF768, ZNF79, ZSCAN4, ZSWIM5, ZSWIM8

Gene list: REST_MCF-7_hg19_2
